Organism: Xenopus laevis
Source: Gene Ontology annotations
Aspect: molecular function
Evidence codes: IEA electronic annotation; ISS sequence or structural similarity

Genes annotated directly (1):
- scg5.L (secretogranin V L homeolog): enables, ISS

Genes annotated directly: enables, IEA (61):
calr.L calr.S calr3.L canx.L canx.S cct2.L cct2.S cct3.S cct4.L cct4.S cct5.S cct6a.L cct6a.S cct7.L cct7.S cct8.L cct8.S cdc37.S clgn.L clgn.S clpx.L clpx.S dnaja1.L dnaja1.S dnaja2.L
dnaja2.S dnaja3.L dnaja3.S dnaja4.2.S dnaja4.L dnajb1.L dnajb11.L dnajb11.S dnajb13.S dnajb2.L dnajb4.L dnajb4.S dnajb5.L dnajb5.S dnajb6.L dnajb6.S hsp90aa1.L hsp90ab1.S hsp90b1.L hsp90b1.S hspa9.L hspa9.S mkks.L pdrg1.S pfdn1.L
pfdn1.S pfdn4.L pfdn4.S pfdn5.L pfdn5.S pfdn6.L pfdn6.S tcp1.L tcp1.S trap1.L trap1.S

GO term: obsolete unfolded protein binding
OBSOLETE. Binding to an unfolded protein.
Identifier: GO:0051082
